ligase activity, forming carbon-carbon bonds
Homo sapiens, Harmonizome dataset GO Molecular Function Annotations

Catalysis of the joining of two molecules via a carbon-carbon bond, with the concomitant hydrolysis of the diphosphate bond in ATP or a similar triphosphate. (Gene Ontology, GO_0016885)

Link: http://amigo.geneontology.org/amigo/term/GO:0016885
Set type: molecular function
Association: gene-molecular function associations from curated gene annotations
Measurement: association by literature curation

Genes (7):
- ACACA (acetyl-CoA carboxylase alpha)
- ACACB (acetyl-CoA carboxylase beta)
- MCCC1 (methylcrotonyl-CoA carboxylase subunit 1)
- MCCC2 (methylcrotonyl-CoA carboxylase subunit 2)
- PC (pyruvate carboxylase)
- PCCA (propionyl-CoA carboxylase subunit alpha)
- PCCB (propionyl-CoA carboxylase subunit beta)
